purine-specific mismatch base pair DNA N-glycosylase activity
Bos taurus, Gene Ontology annotations

Catalysis of the removal of purines present in mismatches, especially opposite oxidized purines, by cleaving the N-C1' glycosidic bond between the target damaged DNA base and the deoxyribose sugar. The reaction releases a free base and leaves an apurinic (AP) site.

Identifier: GO:0000701
Parent terms: is a mismatch base pair DNA N-glycosylase activity
Aspect: molecular function
Evidence codes: IEA electronic annotation

Genes annotated directly (2):
- MUTYH (mutY DNA glycosylase): enables, IEA
- PCNA (proliferating cell nuclear antigen): enables, IEA
